ClinVar Gene-Phenotype Associations
Organism: Homo sapiens
Source: Harmonizome
SNP-phenotype associations curated by ClinVar users from various sources

FRMD7 (X-linked infantile nystagmus)
RIMS1 (Cone-rod dystrophy 7)
XPA (Xeroderma pigmentosum, type 1)
CDH23 (Usher syndrome, type 1D)
IL17RA (Candidiasis, familial, 5)
NCF4 (Chronic granulomatous disease, autosomal recessive cytochrome b-positive, type 3)
HUWE1 (Mental retardation, X-linked, syndromic, turner type)
PTS (6-pyruvoyl-tetrahydropterin synthase deficiency)
SPATA7 (Leber congenital amaurosis 3)
TRPS1 (Trichorhinophalangeal dysplasia type I)
ATM (Mantle cell lymphoma; A B-cell lymphocytic neoplasm due to CD5 positive antigen-naive pregerminal center B-cell within the mantle zone that surrounds normal germinal center follicles. (Human Disease Ontology, DOID_0050746))
ART4 (Blood group, dombrock system)
ALOX12B (Autosomal recessive congenital ichthyosis 2)
CNNM4 (Cone-rod dystrophy amelogenesis imperfecta)
MMP14 (Winchester syndrome)
FASLG (Autoimmune lymphoproliferative syndrome; A hypersensitivity reaction type IV disease that is an inherited disorder in which the body cannot properly regulate the number of immune system cells (lymphocytes). It is characterized by the production of an abnormally large number of lymphocytes. Accumulation of excess lymphocytes results in enlargement of the lymph nodes, the liver, and the spleen. (Human Disease Ontology, DOID_6688))
PARK7 (Parkinson disease 7)
CIB2 (Usher syndrome, type 1J)
COL4A1 (Familial porencephaly)
GFM1 (Combined oxidative phosphorylation deficiency 1)
EPG5 (Absent corpus callosum cataract immunodeficiency)
FBN1 (Marfan's syndrome:Marfan's syndrome)
ACTB (Juvenile-onset dystonia)
HSPB3 (Distal hereditary motor neuronopathy type 2C)
DNAJB6 (Limb-girdle muscular dystrophy, type 1E)
ACVR2B (Heterotaxy, visceral, 4, autosomal)
TBX19 (ACTH deficiency; A reduced ability to secrete adrenocorticotropic hormone (ACTH), a hormone that stimulates the adrenal cortex to secrete of glucocorticoids such as cortisol. (Human Phenotype Ontology, HP_0011748))
RSPH1 (Primary ciliary dyskinesia 24)
AP2S1 (Hypocalciuric hypercalcemia, familial, type 3)
SLC26A8 (Spermatogenic failure 3)
